Organism: Homo sapiens
Source: Harmonizome dataset GO Biological Process Annotations 2015
Set type: biological process

Genes (7):
- BLVRB (biliverdin reductase B)
- BLVRA (biliverdin reductase A)
- HMOX2 (heme oxygenase 2)
- UGT1A4 (UDP glucuronosyltransferase family 1 member A4)
- UGT1A1 (UDP glucuronosyltransferase family 1 member A1)
- AMBP (alpha-1-microglobulin/bikunin precursor)
- HMOX1 (heme oxygenase 1)

Gene list: heme catabolic process
The chemical reactions and pathways resulting in the breakdown of heme, any compound of iron complexed in a porphyrin (tetrapyrrole) ring. (Gene Ontology, GO_0042167)
Link: http://amigo.geneontology.org/amigo/term/GO:0042167
